Organism: Mus musculus
Source: Enrichr library Allen Brain Atlas
Set type: genes expressed above or below the brain average in a brain structure
Resource: http://www.brain-map.org/

Up-regulated or higher (301):
Pglyrp3, Clec1b, Pgd, Cdh5, Dync2h1, Tmpo, Pcdh18, Sar1a, Kcna5, Mesd, Aamp, Fcrla, Gtf2h2, C17ORF80, Gem, CTSV, Pcbp4, Id4, Fign, Pla2r1, Mttp, Ern1, Asb4, Tmx1, Acy1,
Ddost, Prkcsh, Gpr101, Parp8, Zdbf2, Vat1, Pdgfra, Gpc3, Atp13a5, Cacng1, Xirp1, Usp11, Xrra1, Tbk1, Marcksl1, Zcchc12, Sdc3, Kcnk16, Usp22, Spef2, Nhej1, Gpld1, Ddr1, Tm4sf20, Tmem215,
Efcab9, Ttll8, P2rx1, Tom1, Gpx3, Tmem41a, Rps12, Arhgap36, Slc39a11, Syt10, LOC728763, Mlst8, Th, Baiap3, Rbbp6, Acadvl, Exosc6, Gabrg1, Rcn1, Get1, Adamts12, Ctnna3, Glg1, Bub3, Ccdc180,
Sh3bgrl, Qpctl, Rdh14, Glra2, Eno4, Rsbn1l, Pak3, Gad2, Crb1, Asl, Rpl30, Pdia6, Surf4, Ngb, Cartpt, Angpt1, Cd8b1, Ormdl3, Itgb3, Apoe, Klhdc8b, Cd99l2, Wsb1, Gpm6a, Ptprm,
Sgsm1, Fbxo10, Dlk1, Gabrq, Erp44, Foxj1, Cfap100, Entpd1, Amigo2, Pgrmc1, Epm2aip1, Samd14, Crh, Avp, Gdpd2, Gjd4, Tmed4, Commd8, Ugt2b5, Arsk, Sox2, Tmem176b, Mcfd2, Bace2, Grik1,
Rpl10, Greb1, Ly6h, Gsx1, Fads2, C14ORF39, Bahcc1, Rpl13, Stard4, Hsp90b1, Tmed3, Ring1, Rbm6, Gnai2, Ppp1r3a, Lrrtm4, Esr2, Rftn1, Peg10, Hook2, Calcr, Slc2a1, Smad5, Ccdc82, Ssr1,
Clca2, Kcnh6, Skap1, Rps3, Oxt, Efna5, Rassf8, Ctss, Necab1, Trpv2, Marchf7, Lfng, Frmpd2, Gbx2, Nipal3, Slc31a2, Elp2, Xbp1, A1bg, Hspe1, Rnpc3, Hap1, Nktr, Prmt2, CYP2J2,
Lrrc36, Gpr17, Tm2d3, Tmx4, Gkap1, KIAA1804, Calb2, Rpl35, Eef1d, Pam, Cfap52, N4bp2, Dcaf7, Oprd1, Siglecl1, Sdc2, Trh, Slc25a13, Adgrg1, Ppm1m, Ssr4, P3h3, Rhbdd2, AW554918, Otp,
Dusp4, Npb, Dpy19l4, Glp1r, Susd3, Slc6a11, Sntb2, Ece2, LOC728392, Ints8, Spint2, Mageh1, Scg2, Rpn1, Pitpnm1, Stard3nl, Gpc1, HMP19, Lilrb4a, Oprk1, Sult6b1, Arl10, Tmem176a, Tmem212, Gal,
Nnat, Rxfp3, Tra2b, Tro, Prkacb, Hspa5, Amy2b, Dynlt4, Cnn2, Hyou1, Gap43, Tnnt2, Unc5d, Pcdh17, Cldn5, Dnajb9, Zmym3, Rbm5, Shc1, Nenf, Lsamp, Ate1, Arhgap27, Abcb4, Spcs2,
Rps26, Tnpo1, Ctdp1, C2ORF57, Cdh1, Huwe1, Eml3, Tmem209, Pgrmc2, Podxl2, Spag16, Myd88, Lca5, Trib3, Tigd2, Gns, Cacng4, Xcl1, S100pbp, Rbm4b, Crocc, Cadm1, Itih3, Plxdc2, Dnai3,
Il4ra, Coq8b, Fhl1, Timm50, Pcsk1n, Apoa5, Cbln4, Magel2, Fxyd6, L1cam, Erp29, Tpd52l1, Tent5a, Nts, Npbwr1, Esr1, Rtl5, Spata24, Krt8, Dnaja4, Caprin2, Pcsk1, Gja1, Prpf4, C20ORF27,
Mzf1

Down-regulated or lower (300):
Syngr4, Tmem221, Agmat, Polr3a, Csrp3, Polr2h, Ndufs4, Ifi35, Zfp526, Scx, C1ORF50, Stard8, Mob3c, Nfkbid, Nr4a2, Aplf, Zbtb43, Tmem231, Plek, Dmgdh, Gpsm3, Hapln2, Tbx19, Filip1l, Fbxw8,
Il5ra, Abcd2, Morn5, CCT8L2, Ranbp6, C8ORF82, C2ORF54, Arhgap15, Fpr2, KIAA1614, Otc, Krt7, Vsig1, Brcc3, Tex13b, Manea, Krt1, Fgb, Padi2, Depdc1a, ZNF317, Recql4, Rnf19b, Slc7a2, Dcaf5,
Sftpa1, Clip1, Rp1, Zfp217, Slc6a14, Hps3, Spesp1, Mllt10, Upk3a, Las1l, Mtpap, Ocstamp, Ccdc85b, Csad, B3gnt4, Artn, SLC22A25, Cd164l2, Calr3, Cidec, Ano2, Omd, Rab8a, Epgn, Dpm3,
Asf1a, Ubr7, Ddx20, Neto2, Jakmip2, Nat8, Lactb, Wdr44, Gpr152, Tfdp2, Tmem87a, Pls1, Slc36a3, Or2v2, Snap23, Gml, Dmrt2, Tmem160, Prox2, Tbc1d22a, Fam124b, Mettl15, Slu7, Ulk4, Amz1,
Stat5a, Bcl2l13, Notum, Gp9, Fgf17, Rabgef1, Krt73, Pfkfb1, Ints6l, Shpk, Napsa, Ubqln3, Pla2g2d, Slc37a4, Prss35, Cd226, Dpagt1, Ikzf5, ZNF616, Mab21l3, Rab39a, Dna2, Abhd16b, Ift20, Bfsp1,
Anxa1, CMTM2, Ipp, Mrpl41, REN, CYP4F2, Cdc42bpb, Tpx2, Pigc, C4ORF17, Zik1, Ccr7, Kcnc3, Haus3, Lrrc3c, Tiprl, Krt71, Crygd, Pkhd1, Prickle3, Lrrc14b, Psca, Cstf2t, C2ORF80, Akt2,
Rgs18, Dapk3, Nfic, Vsig8, Atp8b1, Fignl1, Eri2, Hnrnph2, Rhoh, Asb1, Slc25a37, Uts2r, C6ORF47, Chd9, Ciapin1, Nol8, Hpgd, KIAA1407, Gna13, Lama5, Rassf6, Itgb1bp1, Gfra4, F13b, Ldhc,
Glrx3, Cln8, KIAA1324L, Hspb6, Mcts1, pc, Snf8, Plk1, Larp6, Izumo1, Kcnj11, Cnpy1, Ntng2, Igfals, C2cd3, C15ORF48, Hemk1, Grk1, Tnfsf4, Acox2, Sertad3, Rab2b, C17ORF64, Ecm2, B3galt4,
Snx7, Nufip2, Stab2, Or13d1, Cops9, Antxr1, Esf1, Uqcrq, Rara, Aqp11, Plekho1, Apobec2, Pskh1, Tecrl, Urb2, Tk1, B4galt2, Lrrc56, Acot9, Arl6ip6, HIST2H3A, Zfand1, Shmt2, Enpep, Tirap,
Pofut1, Dpp7, Actn2, Micos10, Hus1b, F11, Kif17, Foxo4, Cdc37, Kcnab3, Vti1a, Oaz3, Lipf, Kcnu1, Lig4, Mageb5, Hpd, Gpr18, Zfp422, Ankrd33, Cela2a, Mark2, Gins3, Fbxo40, Ppie,
Bri3, Irf4, Pi4k2b, Cdkl3, Dhps, Cpn2, Coq6, Harbi1, Csta1, Duox1, Hoxb9, Hars1, Fhip1a, C1ORF106, Pigw, Hyal2, Adad1, Blzf1, Wasf3, Gpr150, Bcdin3d, Tiparp, Dchs1, Igfn1, Clec12b,
Hao1, C5ORF63, Zfp277, Camk1g, Pdzd8, Trmt2b, Alg1, Tmem107, Clrn1, Cyb5rl, Ipo11, Gcdh, C11ORF52, C1ra, Cd14, C8ORF59, Tmem140, OR51T1, P2ry1, Cabp2, Rbp7, Ccdc14, Amdhd1, Krt36, Actl7a

Gene set: Paraventricular hypothalamic nucleus, parvicellular division, anterior parvicellular part
